Ets1 (Ets proto-oncogene 1, transcription factor) (part 2 of 4)
Mus musculus, TFLink, small- and large-scale evidence

Targets, continued:
Efcc1, Efemp2, Efhb, Efhc1, Efhd2, Efl1, Efna1, Efna2, Efna3, Efna4, Efnb1, Efr3a, Eftud2, Egf, Egfl7, Egln1, Egln2, Egln3, Egr1, Egr2, Egr3, Ehbp1, Ehbp1l1, Ehd1, Ehd3,
Ehd4, Ehf, Ehhadh, Ehmt1, Ehmt2, Ei24, Eid1, Eid2, Eid2b, Eif1, Eif1a, Eif1ad, Eif1ad10, Eif1ad14, Eif1ax, Eif1b, Eif2a, Eif2ak1, Eif2ak2, Eif2ak3, Eif2ak4, Eif2b1, Eif2b2, Eif2b3, Eif2b4,
Eif2b5, Eif2d, Eif2s1, Eif2s2, Eif2s3x, Eif2s3y, Eif3a, Eif3b, Eif3c, Eif3d, Eif3e, Eif3f, Eif3g, Eif3h, Eif3i, Eif3j1, Eif3k, Eif3l, Eif3m, Eif4a1, Eif4a2, Eif4a3, Eif4b, Eif4e, Eif4e2,
Eif4e3, Eif4ebp1, Eif4ebp2, Eif4enif1, Eif4g1, Eif4g2, Eif4g3, Eif4h, Eif5, Eif5a, Eif5a2, Eif5b, Eif6, Eipr1, Elac1, Elac2, Elane, Elapor1, Elapor2, Elavl1, Elavl2, Elavl4, Elf1, Elf2, Elf3,
Elf4, Elf5, Elfn2, Elk1, Elk3, Elk4, Ell, Ell2, Ell3, Elmo1, Elmo2, Elmo3, Elmod2, Elmod3, Eln, Eloa, Elob, Eloc, Elof1, Elovl1, Elovl2, Elovl5, Elovl6, Elovl7, Elp1,
Elp2, Elp3, Elp4, Elp5, Elp6, Emb, Emc1, Emc10, Emc2, Emc3, Emc4, Emc6, Emc7, Emc8, Emc9, Emd, Eme1, Eme2, Emg1, Emid1, Emilin1, Emilin2, Emilin3, Eml2, Eml3,
Eml4, Eml6, Emp1, Emp3, Emsy, Emx2, Enah, Enc1, Endod1, Endog, Endou, Endov, Engase, Enho, Enkd1, Enkur, Eno1, Eno2, Eno4, Enoph1, Enox1, Enox2, Enpep, Enpp1, Enpp4,
Enpp5, Ensa, Enthd1, Entpd1, Entpd2, Entpd3, Entpd5, Entpd6, Entpd7, Entpd8, Entr1, Entrep2, Entrep3, Eny2, Eogt, Eomes, Ep300, Ep400, Epas1, Epb41, Epb41l1, Epb41l2, Epb41l4b, Epb41l5, Epb42,
Epc1, Epc2, Epcam, Epdr1, Epg5, Epha2, Epha5, Epha7, Ephb1, Ephb2, Ephb6, Ephx3, Ephx4, Epm2a, Epm2aip1, Epn1, Epn3, Epo, Epop, Epor, Eprs1, Eps15, Eps15l1, Eps8, Eps8l1,
Eps8l2, Epsti1, Epx, Eral1, Erap1, Erbin, Erc1, Ercc1, Ercc2, Ercc3, Ercc4, Ercc5, Ercc6, Ercc6l, Ercc6l2, Ercc8, Erfe, Erg, Erg28, Ergic1, Ergic2, Ergic3, Erh, Eri1, Eri2,
Eri3, Erich1, Erich3, Erich6, Erich6b, Erlec1, Erlin1, Erlin2, Erln, Ermap, Ermard, Ermardl1, Ermardl2, Ermn, Ermp1, Ern1, Ero1a, Ero1b, Erp29, Erp44, Errfi1, Erv3, Esam, Esco1, Esco2,
Esd, Esf1, Espl1, Espn, Espnl, Esr1, Esr2, Esrp1, Esrp2, Esrra, Esrrg, Ess2, Esyt1, Esyt2, Esyt3, Etaa1, Etf1, Etfa, Etfb, Etfbkmt, Etfdh, Etfrf1, Etl4, Etnk1, Etnk2,
Ets1, Ets2, Etv1, Etv2, Etv3, Etv4, Etv5, Etv6, Eva1b, Eva1c, Evc, Evi2a, Evi2b, Evi5, Evi5l, Evl, Evx1, Ewsr1, Exd1, Exd2, Exo1, Exo5, Exoc1, Exoc2, Exoc3,
Exoc3l, Exoc4, Exoc5, Exoc6, Exoc6b, Exoc7, Exoc8, Exog, Exosc1, Exosc10, Exosc2, Exosc3, Exosc4, Exosc5, Exosc7, Exosc8, Exosc9, Exph5, Ext1, Ext2, Extl1, Extl2, Extl3, Eya1, Eya2,
Eya3, Ezh1, Ezh2, Ezr, F11r, F12, F13a1, F2r, F2rl3, F8, F8a, F930015N05Rik, Fa2h, Faah, Faap100, Faap20, Faap24, Fabp3, Fabp5, Fabp9, Fadd, Fads1, Fads2, Faf1, Faf2,
Fahd1, Fahd2a, Faim, Fam107b, Fam110a, Fam110b, Fam111a, Fam114a1, Fam114a2, Fam117a, Fam117b, Fam120a, Fam120b, Fam120c, Fam124a, Fam124b, Fam131a, Fam131b, Fam131c, Fam133b, Fam13b, Fam149b, Fam151b, Fam161a, Fam161b,
Fam162a, Fam163b, Fam167a, Fam167b, Fam168a, Fam168b, Fam169a, Fam169b, Fam171a2, Fam171b, Fam174a, Fam174b, Fam174c, Fam184b, Fam185a, Fam187a, Fam187b, Fam193a, Fam193b, Fam199x, Fam204a, Fam20a, Fam20b, Fam216a, Fam219a,
Fam219b, Fam220a, Fam221a, Fam221b, Fam222a, Fam222b, Fam227a, Fam227b, Fam228b, Fam229a, Fam229b, Fam234a, Fam234b, Fam240a, Fam241a, Fam241b, Fam25a, Fam32a, Fam3a, Fam3b, Fam3c, Fam43a, Fam47c, Fam50a, Fam53a,
Fam53b, Fam53c, Fam72a, Fam76a, Fam76b, Fam78a, Fam78b, Fam89a, Fam89b, Fam8a1, Fam90a1b, Fam91a1, Fam98a, Fam98b, Fam98c, Fan1, Fanca, Fancb, Fancc, Fancd2, Fance, Fancf, Fancg, Fanci, Fancl,
Fancm, Fank1, Fap, Far1, Farp1, Farp2, Fars2, Farsa, Farsb, Fas, Fasl, Fasn, Fastk, Fastkd1, Fastkd2, Fastkd3, Fastkd5, Fau, Faxc, Faxdc2, Fbf1, Fbh1, Fbl, Fblim1, Fbln1,
Fbln5, Fbp1, Fbp2, Fbrsl1, Fbxl12, Fbxl13, Fbxl14, Fbxl16, Fbxl17, Fbxl18, Fbxl19, Fbxl20, Fbxl21, Fbxl22, Fbxl3, Fbxl5, Fbxl6, Fbxl8, Fbxl9, Fbxo10, Fbxo11, Fbxo15, Fbxo17, Fbxo2, Fbxo21,
Fbxo22, Fbxo24, Fbxo25, Fbxo27, Fbxo28, Fbxo3, Fbxo30, Fbxo31, Fbxo32, Fbxo33, Fbxo34, Fbxo36, Fbxo38, Fbxo4, Fbxo42, Fbxo43, Fbxo44, Fbxo45, Fbxo46, Fbxo47, Fbxo48, Fbxo5, Fbxo6, Fbxo7, Fbxo8,
Fbxo9, Fbxw10, Fbxw11, Fbxw17, Fbxw2, Fbxw21, Fbxw27, Fbxw4, Fbxw5, Fbxw7, Fbxw8, Fbxw9, Fcamr, Fcer1a, Fcer2a, Fcf1, Fcgbp, Fcgr1, Fcgr2b, Fcgr3, Fcgr4, Fcgrt, Fcho1, Fcho2, Fchsd1,
Fchsd2, Fcmr, Fcna, Fcor, Fcrl1, Fcrl5, Fcrla, Fcsk, Fdft1, Fdps, Fdx2, Fdxacb1, Fdxr, Fech, Fem1a, Fem1al, Fem1b, Fem1c, Fen1, Fer1l4, Fer1l5, Fer1l6, Fermt1, Fermt3, Ferry3,
Fes, Fetub, Fez2, Fezf1, Ffar2, Fgd2, Fgd3, Fgd4, Fgd5, Fgd6, Fgf10, Fgf11, Fgf13, Fgf14, Fgf18, Fgf20, Fgf21, Fgf23, Fgf7, Fgf9, Fgfbp3, Fgfr1, Fgfr1op2, Fgfr2, Fgfrl1,
Fggy, Fgl2, Fgr, Fh1, Fhad1, Fhip1b, Fhip2a, Fhit, Fhl2, Fhl3, Fhl4, Fhod1, Fibp, Ficd, Fig4, Fignl1, Filip1, Fimp1, Fip1l1, Fis1, Fitm1, Fitm2, Fiz1, Fkbp10, Fkbp11,
Fkbp15, Fkbp1a, Fkbp1b, Fkbp2, Fkbp3, Fkbp4, Fkbp5, Fkbp7, Fkbp8, Fkbpl, Flad1, Flcn, Fli1, Flii, Flna, Flnb, Flot1, Flot2, Flt3l, Flt4, Flvcr1, Flywch1, Flywch2, Fmc1, Fmn1,
Fmnl1, Fmnl3, Fmo1, Fmo2, Fmo3, Fmo4, Fmo5, Fmo6, Fmo9, Fmr1, Fn1, Fn3k, Fn3krp, Fnbp1, Fnbp4, Fndc11, Fndc3a, Fndc3b, Fndc3c1, Fndc5, Fnip1, Fnip2, Fnta, Fntb, Focad,
Fos, Fosb, Fosl1, Fosl2, Foxa3, Foxc2, Foxd2, Foxi1, Foxj1, Foxj2, Foxj3, Foxk1, Foxk2, Foxm1, Foxn2, Foxn3, Foxn4, Foxo1, Foxo3, Foxo4, Foxo6, Foxp1, Foxp2, Foxp3, Foxp4,
Foxred1, Foxred2, Foxs1, Fpgs, Fpgt, Fpr2, Fpr3, Fra10ac1, Frat1, Frat2, Frem1, Frem2, Frg1, Frg2f1, Frmd4a, Frmd4b, Frmd5, Frmd6, Frmd8, Frmpd3, Frrs1, Frs2, Frs3, Fry, Fryl,
Frzb, Fscn1, Fscn2, Fscn3, Fsd1, Fsip1, Fstl1, Fstl3, Ftdc2, Fth1, Ftl1, Fto, Ftsj1, Ftsj3, Fubp1, Fubp3, Fuca1, Fuca2, Fundc1, Fundc2, Fuom, Furin, Fus, Fut10, Fut4,
Fut7, Fut8, Fuz, Fv1, Fxn, Fxr1, Fxr2, Fxyd3, Fxyd4, Fxyd5, Fxyd6, Fxyd7, Fyb1, Fyco1, Fyn, Fyttd1, Fzd1, Fzd3, Fzd4, Fzd7, Fzd9, Fzr1, G0s2, G2e3, G3bp1,
G3bp2, G430049J08Rik, G430095P16Rik, G6pc1, G6pc3, G6pdx, Gaa, Gab1, Gab3, Gabarap, Gabarapl1, Gabarapl2, Gabbr1, Gabpa, Gabpb1, Gabpb2, Gabra2, Gabrb3, Gabrd, Gabre, Gabrg1, Gabrg3, Gabrr2, Gad1, Gad2,
Gadd45a, Gadd45b, Gadd45g, Gak, Gal3st1, Gal3st2, Galc, Gale, Galk1, Galk2, Galm, Galns, Galnt1, Galnt10, Galnt11, Galnt12, Galnt14, Galnt2, Galnt3, Galnt4, Galnt7, Galr1, Galr3, Galt, Gamt,
Gan, Ganab, Ganc, Gapdh, Gapt, Gapvd1, Gar1, Garem2, Garin1a, Garin5a, Garnl3, Garre1, Gars1, Gart, Gas2, Gas2l1, Gas2l2, Gas7, Gata1, Gata2, Gata3, Gata3un, Gata4, Gata5, Gatad1,
Gatad2a, Gatad2b, Gatb, Gatc, Gatd1, Gatd3a, Gatm, Gba1, Gba2, Gbe1, Gbf1, Gbgt1, Gbp10, Gbp11, Gbp2, Gbp2b, Gbp4, Gbp5, Gbp6, Gbp7, Gbp8, Gbp9, Gca, Gcat, Gcc1,
Gcc2, Gcdh, Gcfc2, Gcgr, Gch1, Gchfr, Gck, Gckr, Gclc, Gclm, Gcm2, Gcn1, Gcnt1, Gcnt3, Gcnt4, Gcnt7, Gcsh, Gdap1l1, Gdap2, Gde1, Gdf15, Gdf9, Gdi1, Gdi2, Gdpd5,
Gdpgp1, Gem, Gemin2, Gemin4, Gemin5, Gemin6, Gemin7, Gemin8, Gen1, Get1, Get3, Get4, Gfap, Gfer, Gfi1b, Gfm1, Gfm2, Gfod1, Gfod2, Gfpt1, Gfpt2, Gfra1, Gfra3, Gfra4, Gfus,
Gfy, Gga1, Gga2, Gga3, Ggact, Ggct, Ggcx, Ggh, Ggn, Ggnbp1, Ggnbp2, Ggps1, Ggt1, Ggt7, Ggta1, Ghdc, Ghitm, Ghr, Ghrl, Ghsr, Gid4, Gid8, Gigyf1, Gigyf2, Gimap1,
Gimap3, Gimap4, Gimap5, Gimap6, Gimap7, Gimap8, Gimap9, Gimd1, Gin1, Ginm1, Gins1, Gins2, Gins3, Gins4, Gipc1, Gipc2, Gipr, Git1, Git2, Gja10, Gja3, Gja4, Gjb1, Gjc1, Gjc2,
Gjd3, Gk, Gk2, Gk5, Gkap1, Gla, Glb1, Glb1l, Glcci1, Glce, Gle1, Glg1, Gli2, Glipr1, Glipr2, Glis1, Glis2, Glis3, Glmn, Glmp, Glo1, Glod4, Glp2r, Glra1, Glrp1,
Glrx, Glrx2, Glrx3, Glrx5, Gls, Gls2, Glt28d2, Glt6d2, Glt8d1, Gltp, Glud1, Glul, Glyr1, Gm10153, Gm10190, Gm10203, Gm10306, Gm10309, Gm10382, Gm10384, Gm10392, Gm10428, Gm1043, Gm10447, Gm10549,
Gm10642, Gm10643, Gm10644, Gm10699, Gm10715, Gm10717, Gm10718, Gm10719, Gm10720, Gm10722, Gm10750, Gm10778, Gm10800, Gm10801, Gm10840, Gm10941, Gm10961, Gm10964, Gm10999, Gm11037, Gm11042, Gm11084, Gm11099, Gm11149, Gm11168,
Gm11172, Gm11175, Gm1123, Gm11627, Gm11733, Gm11983, Gm11992, Gm12185, Gm12258, Gm13283, Gm136, Gm14137, Gm14214, Gm14325, Gm14326, Gm14443, Gm14548, Gm14862, Gm15446, Gm1553, Gm16181, Gm16253, Gm16503, Gm16968, Gm17349,
Gm17455, Gm17472, Gm17490, Gm17535, Gm17571, Gm17606, Gm17617, Gm17651, Gm17662, Gm19345, Gm19684, Gm20390, Gm20403, Gm20422, Gm20431, Gm20441, Gm20449, Gm20458, Gm20479, Gm20481, Gm20489, Gm20503, Gm20509, Gm20517, Gm20521,
Gm20532, Gm20537, Gm20604, Gm20661, Gm20662, Gm20671, Gm20695, Gm20696, Gm20708, Gm20715, Gm21411, Gm21738, Gm21958, Gm21969, Gm21974, Gm21981, Gm21985, Gm21992, Gm26566, Gm266, Gm26620, Gm26897, Gm26920, Gm26938, Gm26965,
Gm27021, Gm27029, Gm27235, Gm28036, Gm28041, Gm28042, Gm28043, Gm28044, Gm28047, Gm28051, Gm28053, Gm28372, Gm28539, Gm28557, Gm28778, Gm29094, Gm29394, Gm29427, Gm29609, Gm2a, Gm3086, Gm3336, Gm3468, Gm3604, Gm3625,
Gm37240, Gm37389, Gm37988, Gm42421, Gm42669, Gm42688, Gm42791, Gm42878, Gm42957, Gm43191, Gm43302, Gm43552, Gm43720, Gm43738, Gm44503, Gm4841, Gm4861, Gm49342, Gm49486, Gm49948, Gm5108, Gm5111, Gm5113, Gm5114, Gm5141,
Gm525, Gm527, Gm5431, Gm5444, Gm5447, Gm5464, Gm5475, Gm5617, Gm5938, Gm6034, Gm614, Gm6658, Gm6871, Gm6899, Gm7008, Gm7247, Gm7694, Gm8113, Gm8206, Gm8212, Gm826, Gm8369, Gm867, Gm8797, Gm9758,
Gm9776, Gm9903, Gm9936, Gm9945, Gm9949, Gm9958, Gm9978, Gmcl1, Gmds, Gmeb1, Gmeb2, Gmfb, Gmfg, Gmip, Gml, Gml2, Gmnn, Gmppa, Gmppb, Gmpr, Gmpr2, Gmps, Gna11, Gna12, Gna13,
Gna14, Gna15, Gnai2, Gnai3, Gnao1, Gnaq, Gnas, Gnaz, Gnb1, Gnb1l, Gnb2, Gnb3, Gne, Gng10, Gng11, Gng2, Gng3, Gng4, Gng5, Gng7, Gng8, Gngt2, Gnl1, Gnl2, Gnl3,
Gnl3l, Gnmt, Gnpat, Gnpda1, Gnpda2, Gnpnat1, Gnptab, Gnptg, Gnrhr, Gns, Golga1, Golga2, Golga3, Golga4, Golga5, Golga7, Golgb1, Golim4, Golm1, Golm2, Golph3, Golph3l, Golt1b, Gon4l, Gon7,
Gopc, Gorab, Gorasp1, Gorasp2, Gosr1, Gosr2, Got1, Got2, Gp5, Gpaa1, Gpalpp1, Gpam, Gpank1, Gpat2, Gpat3, Gpat4, Gpatch1, Gpatch11, Gpatch2, Gpatch2l, Gpatch3, Gpatch4, Gpatch8, Gpbar1, Gpbp1,
Gpbp1l1, Gpc1, Gpc2, Gpc6, Gpcpd1, Gpd1l, Gpd2, Gper1, Gphn, Gphr, Gpi1, Gpkow, Gpn1, Gpn2, Gpn3, Gpr107, Gpr108, Gpr132, Gpr137, Gpr137c, Gpr142, Gpr146, Gpr15, Gpr152, Gpr153,
Gpr155, Gpr15lg, Gpr162, Gpr17, Gpr171, Gpr174, Gpr176, Gpr18, Gpr180, Gpr183, Gpr19, Gpr35, Gpr37, Gpr45, Gpr55, Gpr65, Gpr68, Gpr83, Gpr84, Gpr87, Gprasp1, Gprasp3, Gprc5a, Gprc5b, Gprc5c,
Gprin3, Gps1, Gps2, Gpsm1, Gpsm2, Gpsm3, Gpt2, Gpx1, Gpx4, Gpx8, Gramd1a, Gramd1b, Gramd1c, Gramd2a, Gramd4, Grap, Grap2, Grb10, Grb2, Grb7, Grcc10, Greb1, Grep1, Grhl1, Grhpr,
Gria2, Gria3, Grid2ip, Grifin, Grik4, Grik5, Grin1, Grin2a, Grin2c, Grin2d, Grip1, Gripap1, Grk2, Grk4, Grk5, Grk6, Grm1, Grm4, Grm6, Grm7, Grm8, Grn, Grpel1, Grpel2, Grsf1,
Grtp1, Grwd1, Gsap, Gsdma, Gsdmc, Gsdmd, Gse1, Gsg1l, Gsk3a, Gsk3b, Gskip, Gsn, Gspt1, Gsr, Gss, Gsta2, Gsta3, Gsta4, Gsta5, Gstcd, Gstk1, Gstm1, Gstm4, Gstm6, Gsto2,
Gstp1, Gstp2, Gstp3, Gstt2, Gstt3, Gstz1, Gsx1, Gtf2a1, Gtf2a1l, Gtf2a2, Gtf2b, Gtf2e1, Gtf2e2, Gtf2f1, Gtf2f2, Gtf2h1, Gtf2h2, Gtf2h3, Gtf2h4, Gtf2h5, Gtf2i, Gtf2ird1, Gtf2ird2, Gtf3a, Gtf3c1,
Gtf3c2, Gtf3c3, Gtf3c4, Gtf3c5, Gtf3c6, Gtpbp1, Gtpbp10, Gtpbp2, Gtpbp3, Gtpbp4, Gtpbp6, Gtpbp8, Gtse1, Gtsf1, Guca1a, Guca2b, Gucd1, Gucy1a1, Gucy1b1, Gucy1b2, Gucy2c, Gucy2d, Gucy2g, Guf1, Guk1,
Gulo, Gusb, Gxylt1, Gyg1, Gypa, Gypc, Gys1, Gzf1, Gzma, Gzmb, Gzmc, Gzmn, H13, H1f0, H1f1, H1f10, H1f2, H1f3, H1f4, H1f5, H1f7, H1f8, H2-Aa, H2-Ab1, H2-D1,
H2-DMb1, H2-DMb2, H2-Eb1, H2-Eb2, H2-K1, H2-M3, H2-M5, H2-M9, H2-Ob, H2-Q4, H2-Q6, H2-Q7, H2-T10, H2-T22, H2-T23, H2-T24, H2ac11, H2ac12, H2ac13, H2ac15, H2ac18, H2ac20, H2ac21, H2ac22, H2ac23,
H2ac25, H2ac4, H2ac6, H2ac7, H2ac8, H2aj, H2ax, H2az1, H2az2, H2bc12, H2bc14, H2bc18, H2bc21, H2bc22, H2bc27, H2bc3, H2bc4, H2bc7, H2bc9, H3-3a, H3c1, H3c2, H4c1, H60b, H6pd,
Habp4, Hacd1, Hacd2, Hacd3, Hacd4, Hace1, Hacl1, Hacl2, Hadh, Hadha, Hadhb, Hagh, Haghl, Hap1, Hapln1, Hapln2, Hapln3, Hapln4, Harbi1, Hars1, Hars2, Haspin, Hat1, Haus1, Haus2,
Haus3, Haus4, Haus5, Haus6, Haus7, Haus8, Havcr1, Havcr2, Hax1, Hbegf, Hbp1, Hbq1b, Hbs1l, Hc, Hcar1, Hccs, Hcfc1, Hcfc1r1, Hcfc2, Hck, Hcls1, Hcn1, Hcn2, Hcst, Hdac1,
Hdac10, Hdac4, Hdac5, Hdac6, Hdac7, Hdac8, Hdac9, Hdc, Hddc2, Hddc3, Hdgf, Hdgfl2, Hdgfl3, Hdhd2, Hdhd3, Hdhd5, Hdlbp, Heatr1, Heatr3, Heatr5a, Heatr5b, Heatr6, Heca, Hectd1, Hectd2,
Hectd3, Hectd4, Hecw2, Heg1, Helb, Hells, Helq, Helz, Helz2, Hemgn, Hemk1, Hemk2, Henmt1, Hepacam2, Herc1, Herc2, Herc3, Herc4, Herc6, Herpud1, Herpud2, Hes1, Hes2, Hes5, Hes6,
Hesx1, Hexa, Hexb, Hexd, Hexim1, Hexim2, Heyl, Hfe, Hfm1, Hgfac, Hgh1, Hgs, Hgsnat, Hhat, Hhatl, Hhex, Hhla1, Hibadh, Hibch, Hic1, Hic2, Hid1, Hif1a, Hif1an, Hif3a,
Higd1a, Higd1b, Higd2a, Hikeshi, Hilpda, Hinfp, Hint1, Hint2, Hint3, Hip1, Hip1r, Hipk1, Hipk2, Hipk3, Hipk4, Hira, Hirip3, Hist1h2ap, Hivep1, Hivep2, Hivep3, Hjurp, Hk1, Hk2, Hlcs,
Hlf, Hltf, Hmbox1, Hmbs, Hmces, Hmcn1, Hmcn2, Hmg20a, Hmg20b, Hmga1, Hmgb1, Hmgb2, Hmgb3, Hmgcl, Hmgcr, Hmgcs1, Hmgn1, Hmgn2, Hmgn3, Hmgn5, Hmgxb3, Hmgxb4, Hmmr, Hmox1, Hmox2,
Hnf1b, Hnf4a, Hnmt, Hnrnpa0, Hnrnpa1, Hnrnpa2b1, Hnrnpa3, Hnrnpab, Hnrnpc, Hnrnpd, Hnrnpdl, Hnrnpf, Hnrnph1, Hnrnph2, Hnrnph3, Hnrnpk, Hnrnpl, Hnrnpll, Hnrnpm, Hnrnpr, Hnrnpu, Hnrnpul1, Hnrnpul2, Hoatz, Hoga1,
Homer1, Homer3, Homez, Hook1, Hook2, Hook3, Hopx, Hormad2, Hoxa10, Hoxa11, Hoxa4, Hoxa5, Hoxa7, Hoxa9, Hoxb1, Hoxb2, Hoxb4, Hoxb5, Hoxb6, Hoxb7, Hoxb8, Hoxc10, Hoxc4, Hoxc5, Hoxc6,
Hoxd3, Hoxd4, Hoxd8, Hp1bp3, Hpcal1, Hpcal4, Hpf1, Hpgds, Hpn, Hprt1, Hps1, Hps3, Hps4, Hps5, Hps6, Hras, Hrh1, Hrh2, Hrh3, Hrob, Hs1bp3, Hs2st1, Hs3st1, Hs3st2, Hs3st3b1,
Hs3st6, Hs6st1, Hsbp1, Hscb, Hsd11b1, Hsd17b11, Hsd17b12, Hsd17b14, Hsd17b2, Hsd17b4, Hsd17b7, Hsd17b8, Hsd3b1, Hsd3b6, Hsd3b7, Hsdl1, Hsdl2, Hsf1, Hsf2, Hsf3, Hsf4, Hsf5, Hsh2d, Hsp90aa1, Hsp90ab1,
Hsp90b1, Hspa12b, Hspa13, Hspa14, Hspa1b, Hspa2, Hspa4, Hspa4l, Hspa5, Hspa8, Hspa9, Hspb2, Hspb6, Hspb8, Hspb9, Hspbap1, Hspbp1, Hspd1, Hspe1, Hsph1, Htatip2, Htatsf1, Htr1d, Htr2b, Htr6,
Htra1, Htra2, Htra4, Hus1, Hus1b, Huwe1, Hvcn1, Hyal2, Hyal3, Hyal5, Hycc1, Hycc2, Hyi, Hykk, Hyls1, Hyou1, Hypk, Iah1, Iars1, Iars2, Iba57, Ibtk, Ica1, Ica1l, Icam1,
Icam2, Icam4, Icam5, Ice1, Ice2, Icmt, Icos, Icosl, Id1, Id2, Id3, Id4, Ide, Idh1, Idh2, Idh3a, Idh3b, Idh3g, Idi1, Idnk, Ido2, Ids, Idua, Ier2, Ier3,
Ier3ip1, Ier5, Ier5l, Iffo1, Iffo2, Ifi203, Ifi204, Ifi206, Ifi207, Ifi208, Ifi209, Ifi213, Ifi214, Ifi27, Ifi27l2a, Ifi27l2b, Ifi30, Ifi35, Ifi47, Ifih1, Ifit1, Ifit1bl1, Ifit1bl2, Ifit2, Ifit3,
Ifit3b, Ifitm10, Ifitm7, Ifna1, Ifna11, Ifna12, Ifna13, Ifna2, Ifna7, Ifnab, Ifnar1, Ifnar2, Ifne, Ifng, Ifngr1, Ifngr2, Ifnlr1, Ifrd1, Ifrd2, Ift122, Ift140, Ift172, Ift20, Ift22, Ift25,
Ift27, Ift38, Ift43, Ift46, Ift52, Ift54, Ift56, Ift57, Ift70a1, Ift70a2, Ift70b, Ift74, Ift80, Ift81, Ift88, Iftap, Igbp1, Igf1, Igf1r, Igf2bp1, Igf2bp2, Igf2bp3, Igf2r, Igfals, Igfbp2,
Igfbp4, Igflr1, Igfn1, Ighd, Ighd1-1, Ighd5-7, Ighg1, Ighg2c, Ighm, Ighmbp2, Ighv1-12, Ighv1-20, Ighv1-4, Ighv1-49, Ighv1-5, Ighv1-50, Ighv1-59, Ighv1-63, Ighv1-67, Ighv1-69, Ighv1-71, Ighv1-74, Ighv1-84, Ighv1-9, Ighv14-2,
Ighv14-3, Ighv14-4, Ighv2-7, Ighv2-9, Ighv3-1, Ighv3-3, Ighv4-1, Ighv5-15, Ighv5-9-1, Ighv6-7, Ighv7-2, Ighv8-12, Ighv8-6, Ighv9-2, Igkc, Igkj5, Igkv1-133, Igkv1-135, Igkv1-35, Igkv1-88, Igkv10-95, Igkv10-96, Igkv11-125, Igkv12-44, Igkv14-111,
Igkv14-126, Igkv14-130, Igkv15-103, Igkv19-93, Igkv2-109, Igkv2-112, Igkv2-137, Igkv3-10, Igkv4-74, Igkv5-39, Igkv6-13, Igkv6-17, Igkv8-19, Igkv9-120, Iglc2, Iglc3, Iglj2, Iglj3, Iglj3p, Igll1, Iglv3, Igsf11, Igsf23, Igsf5, Igsf8,
Igsf9, Igtp, Iho1, Iigp1, Iigp1c, Ik, Ikbip, Ikbkb, Ikbke, Ikbkg, Ikzf1, Ikzf2, Ikzf3, Ikzf4, Ikzf5, Il10, Il10ra, Il10rb, Il11ra1, Il12a, Il12b, Il12rb1, Il12rb2, Il15, Il15ra,
Il16, Il17c, Il17f, Il17ra, Il17re, Il18, Il18bp, Il18r1, Il18rap, Il19, Il1b, Il1r1, Il1r2, Il1rap, Il1rl1, Il1rl2, Il1rn, Il2, Il20, Il20rb, Il21, Il21r, Il22, Il22ra1, Il23a,
Il24, Il27, Il27ra, Il2ra, Il2rb, Il2rg, Il3, Il31, Il31ra, Il34, Il3ra, Il4, Il4i1, Il4ra, Il5, Il6, Il6ra, Il6st, Il7, Il7r, Il9r, Ildr1, Ildr2, Ilf2, Ilf3,
Ilk, Ilkap, Ilrun, Immp1l, Immp2l, Immt, Imp3, Imp4, Impa1, Impa2, Impact, Impdh1, Impdh2, Impg1, Impg2, Inafm1, Inafm2, Inava, Inca1, Incenp, Inf2, Ing1, Ing2, Ing3, Ing4,
Ing5, Inhba, Inhbc, Inhbe, Inhca, Inip, Inka1, Inka2, Inmt, Ino80, Ino80b, Ino80c, Ino80d, Ino80e, Inpp1, Inpp4a, Inpp4b, Inpp5a, Inpp5b, Inpp5d, Inpp5e, Inpp5f, Inpp5k, Ins2, Insig1,
Insig2, Insl6, Insm2, Insr, Insrr, Insyn2b, Ints1, Ints10, Ints11, Ints12, Ints13, Ints14, Ints2, Ints3, Ints4, Ints5, Ints6, Ints6l, Ints7, Ints8, Ints9, Intu, Invs, Ip6k1, Ip6k2,
Ip6k3, Ipcef1, Ipmk, Ipo11, Ipo13, Ipo4, Ipo5, Ipo7, Ipo8, Ipo9, Ipp, Ippk, Iqcb1, Iqcc, Iqce, Iqcf3, Iqcf4, Iqcg, Iqch, Iqck, Iqcm, Iqgap1, Iqgap2, Iqgap3, Iqsec1,
Iqub, Irag1, Irag2, Irak1, Irak1bp1, Irak2, Irak3, Irak4, Ireb2, Irf1, Irf2, Irf2bp1, Irf2bp2, Irf2bpl, Irf3, Irf4, Irf5, Irf6, Irf7, Irf8, Irf9, Irgm1, Irgm2, Irgq, Irs2,
Irx4, Isca1, Isca2, Iscu, Isg15, Isg20, Isg20l2, Isl2, Islr, Islr2, Ism2, Isoc1, Isoc2a, Isoc2b, Ist1, Isy1, Isyna1, Itch, Itfg1, Itfg2, Itga1, Itga10, Itga2, Itga2b, Itga3,
Itga4, Itga6, Itga8, Itga9, Itgad, Itgal, Itgam, Itgav, Itgb1, Itgb1bp1, Itgb1bp2, Itgb2, Itgb2l, Itgb3, Itgb3bp, Itgb5, Itgb7, Itih3, Itih5, Itk, Itln1, Itm2a, Itm2b, Itm2c, Itpa,
Itpk1, Itpka, Itpkb, Itpkc, Itpr1, Itpr2, Itpr3, Itprid2, Itprip, Itpripl1, Itpripl2, Itsn1, Itsn2, Ivd, Ivns1abp, Iws1, Izumo1, Izumo1r, Izumo4, Jade1, Jade2, Jade3, Jag1, Jagn1, Jak1,
Jak2, Jak3, Jakmip1, Jam2, Jam3, Jaml, Jarid2, Jazf1, Jchain, Jdp2, Jhy, Jkamp, Jkampl, Jmjd1c, Jmjd4, Jmjd6, Jmjd7, Jmjd8, Jmy, Josd1, Josd2, Jph2, Jph4, Jpt1, Jpt2,
Jrk, Jrkl, Jsrp1, Jtb, Jun, Junb, Jund, Jup, Kalrn, Kansl1, Kansl1l, Kansl2, Kansl3, Kantr, Kars1, Kat14, Kat2a, Kat2b, Kat5, Kat6a, Kat6b, Kat7, Kat8, Katna1, Katnal1,
Katnal2, Katnb1, Katnbl1, Katnip, Kazald1, Kazn, Kbtbd11, Kbtbd12, Kbtbd2, Kbtbd3, Kbtbd4, Kbtbd6, Kbtbd7, Kbtbd8, Kcmf1, Kcna2, Kcna3, Kcna4, Kcna7, Kcnab1, Kcnab2, Kcnab3, Kcnb1, Kcnb2, Kcnc1,
Kcnc2, Kcne3, Kcne5, Kcng1, Kcng4, Kcnh1, Kcnh2, Kcnh4, Kcnh6, Kcnh8, Kcnip2, Kcnip3, Kcnip4, Kcnj12, Kcnj16, Kcnj3, Kcnj4, Kcnj8, Kcnj9, Kcnk1, Kcnk10, Kcnk13, Kcnk15, Kcnk2, Kcnk3,
Kcnk4, Kcnk5, Kcnk6, Kcnmb1, Kcnmb4, Kcnn2, Kcnn3, Kcnn4, Kcnq5, Kcnu1, Kcp, Kctd10, Kctd11, Kctd12, Kctd12b, Kctd13, Kctd14, Kctd17, Kctd18, Kctd19, Kctd2, Kctd20, Kctd21, Kctd3, Kctd5,
Kctd6, Kctd7, Kctd9, Kdelr1, Kdelr2, Kdg4, Kdm1a, Kdm1b, Kdm2b, Kdm3a, Kdm3b, Kdm4a, Kdm4b, Kdm4c, Kdm4d, Kdm5a, Kdm5b, Kdm5c, Kdm6a, Kdm6b, Kdm7a, Kdm8, Kdr, Kdsr, Keap1,
Keg1, Kel, Khdc1a, Khdc1b, Khdc1c, Khdc3, Khdc4, Khdrbs1, Khdrbs2, Khk, Khnyn, Khsrp, Kiaa0100, Kiaa0895, Kiaa1522, Kidins220, Kif11, Kif12, Kif13a, Kif13b, Kif14, Kif15, Kif16b, Kif17, Kif18a,
Kif18b, Kif19a, Kif1b, Kif1c, Kif20a, Kif20b, Kif21b, Kif22, Kif23, Kif24, Kif26b, Kif28, Kif2a, Kif2b, Kif2c, Kif3a, Kif3b, Kif3c, Kif4, Kif5b, Kif5c, Kif6, Kif7, Kif9, Kifap3,
Kifbp, Kifc1, Kifc2, Kifc5b, Kin, Kirrel1, Kirrel2, Kirrel3, Kiss1r, Kit, Kiz, Klc1, Klc2, Klf10, Klf11, Klf13, Klf15, Klf16, Klf2, Klf3, Klf4, Klf7, Klf8, Klf9, Klhdc1,
Klhdc10, Klhdc2, Klhdc3, Klhdc4, Klhdc7b, Klhdc8a, Klhdc8b, Klhdc9, Klhl10, Klhl11, Klhl12, Klhl14, Klhl15, Klhl17, Klhl18, Klhl2, Klhl20, Klhl21, Klhl22, Klhl23, Klhl24, Klhl25, Klhl26, Klhl28, Klhl32,
Klhl35, Klhl36, Klhl40, Klhl41, Klhl42, Klhl6, Klhl7, Klhl8, Klhl9, Klk4, Klk8, Klra1, Klra10, Klra17, Klra2, Klra5, Klra6, Klrb1, Klrb1c, Klrb1f, Klrc1, Klrd1, Klrg2, Klrk1, Kmo,
Kmt2a, Kmt2b, Kmt2d, Kmt2e, Kmt5a, Kmt5b, Kmt5c, Knl1, Knop1, Knstrn, Kntc1, Kpna1, Kpna2, Kpna3, Kpna4, Kpna6, Kpna7, Kpnb1, Kptn, Krabd3, Kras, Krcc1, Kremen1, Kremen2, Kri1,
Krit1, Krr1, Krt1, Krt18, Krt222, Krt28, Krt33b, Krt34, Krt42, Krt5, Krt6b, Krt71, Krt75, Krt8, Krt80, Krt83, Krt84, Krt88, Krtap1-4, Krtap10-29, Krtap10-31, Krtap10-34, Krtap12-21, Krtap12-23, Krtap19-1,
Krtap19-5, Krtap20-21, Krtap21-1, Krtap22-2, Krtap4-25, Krtap4-9, Krtap5-4, Krtap6-2, Krtap6-6, Krtcap2, Ksr1, Ksr2, Kti12, Ktn1, Kxd1, Ky, Kyat1, Kyat3, Kynu, L1cam, L2hgdh, L3hypdh, L3mbtl2, L3mbtl3, Lacc1,
Lactb, Lactb2, Lactbl1, Lag3, Lage3, Lair1, Lalba, Lama5, Lamb2, Lamb3, Lamc1, Lamc2, Lamc3, Lamp1, Lamp2, Lamtor1, Lamtor2, Lamtor3, Lamtor4, Lamtor5, Lancl1, Lancl2, Lao1, Lap3, Laptm4a,
Laptm4b, Laptm5, Large1, Large2, Larp1, Larp1b, Larp4, Larp4b, Larp6, Larp7, Lars1, Lars2, Las1l, Lasp1, Lat, Lat2, Lats1, Lats2, Lax1, Lbh, Lbhd1, Lbp, Lbr, Lbx1, Lbx2,
Lca5, Lca5l, Lce1b, Lce3f, Lck, Lclat1, Lcmt1, Lcmt2, Lcn10, Lcn12, Lcn2, Lcn6, Lcn8, Lcn9, Lcor, Lcorl, Lcp1, Lcp2, Lct, Ldaf1, Ldah, Ldb1, Ldb2, Ldc1, Ldha,
Ldhb, Ldlr, Ldlrad1, Ldlrad2, Ldlrad4, Ldlrap1, Lef1, Lefty1, Lefty2, Lekr1, Lemd1, Lemd2, Lemd3, Lenep, Leng1, Leng8, Leng9, Leo1, Lepr, Leprot, Leprotl1, Letm1, Letm2, Letmd1, Lfng,
Lgals1, Lgals3, Lgals3bp, Lgals4, Lgals7, Lgals8, Lgals9, Lgalsl, Lgi1, Lgi4, Lgmn, Lgr4, Lgr6, Lgsn, Lhfpl2, Lhfpl3, Lhfpl4, Lhfpl5, Lhfpl6, Lhfpl7, Lhpp, Lhx1, Lhx2, Lhx4, Lhx9,
Lias, Liat1, Lif, Lig1, Lig3, Lig4, Lilra6, Lilrb4a, Lilrb4b, Lima1, Limd1, Limd2, Lime1, Limk1, Limk2, Lims1, Lin37, Lin52, Lin54, Lin7b, Lin7c, Lin9, Lingo1, Lingo3, Lins1,
Lipa, Lipe, Lipf, Lipg, Liph, Lipt1, Litaf, Lix1, Lix1l, Llgl1, Llgl2, Llph, Lman1, Lman2, Lman2l, Lmbr1, Lmbr1l, Lmbrd1, Lmbrd2, Lmf1, Lmf2, Lmln, Lmna, Lmnb1, Lmnb2,
Lmo1, Lmo2, Lmo3, Lmo4, Lmo7, Lmod1, Lmtk2, Lmtk3, Lnpep, Lnpk, Lnx2, Lonp1, Lonp2, Lonrf1, Loxhd1, Loxl3, Lpar1, Lpar2, Lpar3, Lpar5, Lpar6, Lpcat1, Lpcat2, Lpcat2b, Lpcat3,
Lpcat4, Lpgat1, Lpin1, Lpin2, Lpin3, Lpl, Lpo, Lpp, Lpxn, Lratd2, Lrba, Lrch1, Lrch3, Lrch4, Lrfn4, Lrfn5, Lrguk, Lrif1, Lrig1, Lrig2, Lrp1, Lrp10, Lrp11, Lrp12, Lrp1b,
Lrp2, Lrp2bp, Lrp3, Lrp4, Lrp6, Lrp8, Lrpap1, Lrpprc, Lrr1, Lrrc1, Lrrc10, Lrrc14, Lrrc15, Lrrc2, Lrrc20, Lrrc23, Lrrc24, Lrrc25, Lrrc27, Lrrc28, Lrrc3, Lrrc32, Lrrc34, Lrrc36, Lrrc39,
Lrrc3c, Lrrc40, Lrrc41, Lrrc42, Lrrc45, Lrrc46, Lrrc47, Lrrc49, Lrrc4b, Lrrc51, Lrrc56, Lrrc57, Lrrc58, Lrrc59, Lrrc61, Lrrc63, Lrrc66, Lrrc7, Lrrc71, Lrrc73, Lrrc75a, Lrrc75b, Lrrc78, Lrrc8a, Lrrc8b,
Lrrc8c, Lrrc8d, Lrrcc1, Lrrfip1, Lrrfip2, Lrriq1, Lrriq3, Lrrk1, Lrrk2, Lrrn3, Lrrn4, Lrrn4cl, Lrsam1, Lrtm3, Lrwd1, Lsg1, Lsm1, Lsm10, Lsm11, Lsm12, Lsm14a, Lsm14b, Lsm2, Lsm3, Lsm4,
Lsm5, Lsm6, Lsm7, Lsm8, Lsmem1, Lsp1, Lsr, Lss, Lst1, Lta, Lta4h, Ltb, Ltb4r2, Ltbp1, Ltbp2, Ltbp4, Ltbr, Ltf, Ltk, Ltn1, LTO1, Ltv1, Luc7l, Luc7l2, Luc7l3,
Lurap1, Luzp1, Luzp2, Lxn, Ly6c2, Ly6e, Ly6g5b, Ly6g5c, Ly6g6d, Ly6g6e, Ly6i, Ly6m, Ly75, Ly86, Ly9, Ly96, Lyar, Lyg2, Lyl1, Lyn, Lynx1, Lypd3, Lypd6, Lypla1, Lypla2,
Lyplal1, Lyrm1, Lyrm2, Lyrm4, Lyrm7, Lyrm9, Lyset, Lysmd1, Lysmd2, Lysmd3, Lysmd4, Lyst, Lyz2, Lyzl1, Lyzl4, Lzic, Lztfl1, Lztr1, Lzts2, Lzts3, M1ap, M6pr, Mab21l2, Mab21l3, Macc1,
Macf1, Macir, Maco1, Macrod1, Macrod2, Macroh2a1, Mad1l1, Mad2l1, Mad2l1bp, Mad2l2, Madd, Maea, Maf, Maf1, Mafa, Maff, Mafg, Mafk, Magea2, Mageb3, Maged2, Magee2, Mageh1, Magi1, Magi2,
Magi3, Magoh, Magohb, Magt1, Maip1, Majin, Mak, Mak16, Mal, Mall, Malsu1, Malt1, Mamdc4, Maml1, Maml2, Maml3, Mamstr, Man1a, Man1a2, Man1b1, Man1c1, Man2a1, Man2a2, Man2b1, Man2b2,
Man2c1, Manba, Manbal, Manea, Manf, Mansc4, Maoa, Map10, Map1a, Map1lc3a, Map1lc3b, Map1s, Map2, Map2k1, Map2k2, Map2k3, Map2k4, Map2k5, Map2k6, Map2k7, Map3k1, Map3k10, Map3k11, Map3k12, Map3k14,
Map3k15, Map3k2, Map3k20, Map3k3, Map3k4, Map3k5, Map3k6, Map3k7, Map3k8, Map3k9, Map4, Map4k1, Map4k2, Map4k3, Map4k4, Map4k5, Map6, Map7d1, Map9, Mapda, Mapk1, Mapk10, Mapk11, Mapk14, Mapk15,
Mapk1ip1, Mapk1ip1l, Mapk3, Mapk6, Mapk7, Mapk8, Mapk8ip1, Mapk8ip2, Mapk8ip3, Mapk9, Mapkap1, Mapkapk2, Mapkapk3, Mapkapk5, Mapkbp1, Mapre1, Mapre2, Mapre3, Mapt, Marchf1, Marchf10, Marchf2, Marchf3, Marchf4, Marchf5,
Marchf6, Marchf7, Marchf8, Marcks, Marcksl1, Marf1, Mark1, Mark2, Mark3, Mark4, Mars1, Mars2, Marveld3, Mas1, Maskbp3, Masp2, Mast1, Mast2, Mast3, Mast4, Mastl, Mat2a, Mat2b, Matcap1, Matk,
Matr3, Mau2, Mavs, Max, Mbd2, Mbd3, Mbd4, Mbd5, Mbd6, Mbip, Mbl1, Mblac1, Mblac2, Mbnl1, Mbnl2, Mbnl3, Mboat1, Mboat2, Mboat7, Mbp, Mbtd1, Mbtps1, Mbtps2, Mc1r, Mc4r,
Mc5r, Mcam, Mcat, Mcc, Mccc1, Mccc2, Mcee, Mcemp1, Mcf2l, Mcfd2, Mcl1, Mcm10, Mcm2, Mcm3, Mcm3ap, Mcm4, Mcm6, Mcm7, Mcm8, Mcmbp, Mcoln1, Mcoln2, Mcoln3, Mcph1, Mcpt2,
Mcrip1, Mcrip2, Mcrs1, Mctp1, Mcts1, Mcu, Mcub, Mcur1, Mdc1, Mdfic, Mdga1, Mdga2, Mdh1, Mdh1b, Mdh2, Mdm2, Mdm4, Mdn1, Mdp1, Me2, Me3, Mea1, Meaf6, Meak7, Mecp2,
Mecr, Med1, Med10, Med11, Med12, Med12l, Med13, Med13l, Med14, Med15, Med16, Med17, Med18, Med19, Med20, Med21, Med22, Med24, Med25, Med26, Med27, Med28, Med29, Med30, Med31,
Med4, Med6, Med7, Med8, Med9, Medag, Mef2a, Mef2b, Mef2c, Mef2d, Megf11, Megf8, Megf9, Mei4, Meig1, Meikin, Meiob, Meis1, Meis2, Meis3, Melk, Memo1, Men1, Meox2, Mep1a,
Mepce, Mertk, Mesd, Mesp2, Mest, Met, Metap1, Metap1d, Metap2, Methig1, Metrnl, Mettl1, Mettl13, Mettl14, Mettl15, Mettl16, Mettl17, Mettl18, Mettl2, Mettl21a, Mettl21c, Mettl22, Mettl23, Mettl25, Mettl25b,
Mettl26, Mettl27, Mettl28, Mettl3, Mettl4, Mettl5, Mettl6, Mettl8, Mettl9, Mex3a, Mex3b, Mex3c, Mex3d, Mfap1a, Mfap1b, Mfap3, Mfap3l, Mff, Mfge8, Mfhas1, Mfn1, Mfn2, Mfng, Mfsd1, Mfsd11,
Mfsd12, Mfsd2a, Mfsd2b, Mfsd6l, Mfsd8, Mga, Mgam, Mgarp, Mgat1, Mgat2, Mgat3, Mgat4a, Mgat4b, Mgat4f, Mgat5, Mgat5b, Mgll, Mgme1, Mgp, Mgrn1, Mgst1, Mgst2, Mgst3, Mia2, Mia3,
Mib1, Mib2, Mical1, Mical2, Micall1, Micall2, Micos10, Micos13, Micu1, Micu2, Mid1, Mid1ip1, Mid2, Mideas, Midn, Mief1, Mief2, Mien1, Mier1, Mier2, Mier3, Mif, Mif4gd, Miga1, Miga2,
Miip, Mill2, Milr1, Mims1, Mims2, Mindy1, Mindy2, Mindy3, Mindy4b-ps, Mink1, Minpp1, Mios, Mipep, Mipol1, Mis12, Mis18a, Mis18bp1, Misp3, Mitd1, Mitf, Mix23, Mixl1, Mki67, Mkks, Mkln1
